GO term: negative regulation of dendrite extension
Species: Rattus norvegicus
Database: Gene Ontology annotations
Description: Any process that stops, prevents or reduces the frequency, rate or extent of dendrite extension.
Identifier: GO:1903860
Synonyms: down regulation of dendrite extension; down-regulation of dendrite extension; downregulation of dendrite extension; up regulation of dendrite retraction; up-regulation of dendrite retraction
Parent terms: is a negative regulation of cell growth; is a negative regulation of developmental growth; is a regulation of dendrite extension
Regulates: negatively regulates dendrite extension
Aspect: biological process
Evidence codes: IEA electronic annotation; IMP mutant phenotype; ISO sequence orthology

Genes annotated directly (8):
- Atg16l1 (autophagy related 16-like 1): involved in, IMP PMID:32554807
- Atg7 (autophagy related 7): involved in, IMP PMID:32554807
- Bcl11a (BCL11 transcription factor A): involved in, IMP PMID:19616629
- Mecp2 (methyl CpG binding protein 2): involved in, IMP PMID:24636259
- Ostn (osteocrin): involved in, IEA; ISO
- Pten (phosphatase and tensin homolog): involved in, IMP PMID:23028614
- Rtn4 (reticulon 4): acts upstream of or within, ISO
- Spag9 (sperm associated antigen 9): involved in, IMP PMID:19959466
